GO term: monoatomic cation homeostasis
Species: Drosophila melanogaster
Database: Gene Ontology annotations
Description: Any process involved in the maintenance of an internal steady state of monoatomic cations within an organism or cell. Monatomic cations (also called simple cations) are cations consisting of exactly one atom.
Identifier: GO:0055080
Parent terms: is a monoatomic ion homeostasis
Child terms with annotated genes: regulation of pH (40); magnesium ion homeostasis (3); intracellular monoatomic cation homeostasis (136); copper ion homeostasis (16); manganese ion homeostasis (1); calcium ion homeostasis (54); potassium ion homeostasis (8); sodium ion homeostasis (8); multicellular organismal-level iron ion homeostasis (2)
Aspect: biological process
Evidence codes: IBA biological aspect of ancestor; IEA electronic annotation; ISS sequence or structural similarity

Genes annotated directly (2):
- Pdfr (Pigment-dispersing factor receptor): involved in, IEA
- unc80 (uncoordinated 80): involved in, ISS; IBA

Further genes annotated to more specific terms (151):
ABCB7 Ae2 AGBE anne Asph Atox1 ATP7 Atpalpha BI-1 Calx Catsup CG10470 CG1090 CG11367 CG11703 CG11825 CG11975 CG12061 CG12376 CG13077 CG13078 CG13223 CG14036 CG14671 CG14743
CG14744 CG14757 CG16935 CG17167 CG17593 CG1840 CG30377 CG33310 CG33672 CG33932 CG42542 CG42638 CG4704 CG5157 CG5250 CG5348 CG5421 CG6230 CG6908 CG7194 CG8399 CG9592 Cib2 Cisd2 ClC-c
Cln3 Cpn Ctr1A Ctr1B DAT Dop1R1 Dop1R2 emei EMRE Fer1HCH Fer2LCH Fer3HCH fh foi GPHR Grx1 Grx3 Irp-1A Irp-1B IscU Itpr JYalpha lovit Mco3 Mco4
MCU mfrn MICU1 MICU3 MME1 Mvl Nckx30C Ndae1 Nhe1 Nhe2 Nhe3 Nmdar1 nrv1 nrv2 nrv3 Oamb Pdzd8 PMCA Psn Rbcn-3A Rbcn-3B RyR scaf6 Scox Seipin
SelG SERCA sesB Slc45-1 Snapin SPoCk Stim Syx5 THADA trp Trpgamma trpl Trpm Trpml uex up VGlut Vha100-1 Vha100-2 Vha100-3 Vha100-4 Vha100-5 Vha16-1 Vha16-2 Vha16-3
Vha16-4 Vha16-5 Vha36-1 Vha36-2 Vha36-3 Vha55 Vha68-1 Vha68-2 VhaAC39-1 VhaAC39-2 VhaAC45 VhaAC45RP VhaSFD wash Wdr24 wfs1 Zip42C.1 Zip71B Zip99C ZnT33D ZnT35C ZnT49B ZnT63C ZnT77C ZnT86D
zyd
